Organism: Drosophila melanogaster
Source: Alliance of Genome Resources disease annotations
Evidence codes: IEA electronic annotation

Associated genes (27):
- Amacr (Alpha-methylacyl-CoA racemase): marker via orthology, IEA based on AMACR (Hsa)
- Art4 (Arginine methyltransferase 4): marker via orthology, IEA based on CARM1 (Hsa)
- aurA (aurora A): marker via orthology, IEA based on AURKA (Hsa), AURKB (Hsa)
- bnl (branchless): marker via orthology, IEA based on FGF6 (Hsa)
- Cyp312a1 (Cytochrome P450 312a1): implicated via orthology, IEA based on CYP19A1 (Hsa)
- Cyp4ad1 (Cytochrome P450 4ad1): implicated via orthology, IEA based on CYP19A1 (Hsa)
- dap (dacapo): marker via orthology, IEA based on CDKN1B (Hsa)
- Dif (Dorsal-related immunity factor): marker via orthology, IEA based on RELA (Hsa)
- dl (dorsal): marker via orthology, IEA based on RELA (Hsa)
- fz4 (frizzled 4): marker via orthology, IEA based on FZD4 (Hsa)
- HDAC1 (Histone deacetylase 1): marker via orthology, IEA based on HDAC1 (Hsa)
- hep (hemipterous): marker via orthology, IEA based on MAP2K7 (Hsa)
- lic (licorne): marker via orthology, IEA based on MAP2K6 (Hsa)
- LRP1 (LDL receptor protein 1): marker via orthology, IEA based on Lrp1 (Rno)
- Med (Medea): marker via orthology, IEA based on SMAD4 (Hsa)
- Mkk4 (MAP kinase kinase 4): marker via orthology, IEA based on MAP2K4 (Hsa)
- Np (Notopleural): marker via orthology, IEA based on ST14 (Hsa)
- p53 (p53): marker via orthology, IEA based on TP63 (Hsa)
- pan (pangolin): marker via orthology, IEA based on LEF1 (Hsa)
- Phb1 (Prohibitin 1): marker via orthology, IEA based on PHB1 (Hsa)
- Pvr (PDGF- and VEGF-receptor related): marker via orthology, IEA based on CSF1R (Hsa), FLT1 (Hsa)
- Rrp1 (Recombination repair protein 1): marker via orthology, IEA based on APEX1 (Hsa)
- Sb (Stubble): marker via orthology, IEA based on ST14 (Hsa)
- tefu (telomere fusion): marker via orthology, IEA based on ATM (Hsa)
- Timp (Tissue inhibitor of metalloproteases): marker via orthology, IEA based on TIMP4 (Hsa)
- usp (ultraspiracle): marker via orthology, IEA based on Rxra (Rno)
- ZnT41F (Zinc transporter 41F): marker via orthology, IEA based on SLC30A4 (Hsa)

Disease: prostate carcinoma in situ
An in situ carcinoma that is located in the prostate.
Identifier: DOID:8634
Synonyms: carcinoma in situ of prostate; Intraepithelial Prostatic Neoplasias; Prostatic Intraepithelial Neoplasia; Prostatic Intraepithelial Neoplasm; Prostatic Intraepithelial Neoplasms
Parent terms: is a prostate carcinoma; is a in situ carcinoma
